Transcription factor: NFXL1 (nuclear transcription factor, X-box binding like 1)
Species: Homo sapiens
Database: ChEA3 tissue library, urinary
Content: genes co-expressed with the factor in samples of this tissue

Co-expressed genes (299):
DHX15, DCAF17, PDS5A, ZNF644, CAMKMT, TRMT13, GTF3C3, SMARCAD1, OPA1, ASTE1, TRIT1, SMC6, TADA1, PKN2, ORC2, ZMYM1, IQCB1, METAP1, FASTKD1, TPR, PHOSPHO2, U2SURP, ATR, GUF1, PDIK1L,
MYNN, CEBPZ, RBMXL1, PIK3R4, WDR26, ETAA1, BTBD8, ANAPC1, ALG6, SELENOI, PMS1, RAB3GAP2, PRPF40A, RPE, ZNF721, ZFYVE9, RANBP2, LARP1B, DHX36, WDR75, USP48, STRN, NUP54, AC026348.1, ZNF678,
MARCHF7, GLMN, ATAD2B, AHCTF1, RP11-177C12.1, MARS2, CDC73, TSLIG2, TASOR, DCUN1D1, CCNT2, PIKFYVE, NDUFAF7, TTC27, SF3B1, PSME4, ZFP69B, SPAST, PTPN4, SRBD1, RBM45, POLR2B, FASTKD2, USO1, MTF2,
ZNF35, GPD2, MTIF2, KDM5B, ZFP69, AASDH, ZNF654, UBE2K, APPL1, WDR33, MFN1, CPSF3, FUBP1, ITGB3BP, CWC22, OSBPL11, GRSF1, ZNF670, USP24, GSK3B, RP11-366M4.11, WDR3, TIGD2, NBEAL1, SLC10A7,
AC125232.1, CEP350, LIN54, PPAT, WDCP, MYSM1, ZNF197, RALGPS2, MIS18BP1, KDM6A, ZNF398, N4BP2, ABCA11P, CENPC, GSTCD, SPICE1, LRPPRC, RGPD8, G2E3, HEATR5B, RP11-553D4.2, RP1-224A6.8, MAB21L2, GORAB, NMD3,
ANAPC4, FXR1, GPR52, ARFIP1, KIF5C, GTF2E1, EXOC1, THUMPD2, UBP1, FIRRM, TRAPPC11, TRMT1L, RLF, LNPK, ZMYM4, RP11-767N6.2, ADSS2, EDEM3, TOPBP1, GPR75, SIKE1, ZZZ3, TOMM70, PIGF, FBXO45,
RP11-201O14.1, PRKD3, ARMC8, CNOT1, MAP3K2, ZBTB11, FHIP1A, HNRNPLL, SP3, LIN9, ZBTB49, BRWD3, PBRM1, PDCD10, HLTF, CLASP2, USP37, MBTD1, KYAT3, SOS1, TSGA10, RIF1, EEF1A1P32, EFCAB7, SASS6,
SRPK1, NBPF2P, INTS7, TDP1, WDR35, CTPS2, LCORL, KPNA1, SETD2, RAD54B, GNPDA2, ACACA, SYNCRIP, UBR3, HNRNPR, BTF3L4, TESK2, ZNF501, CSDE1, AC023271.1, ZNF616, GMCL1, MTREX, PPP3R1, PRMT9,
GMPS, TXNRD3, FTH1P24, WDR43, PUM2, PLEKHA8, RGPD6, RP11-608O8.2, PRKAB2, GOLPH3L, SYDE2, AGL, UTP25, HSPE1P27, DDX20, HEATR1, MSH2, KLHL23, ALMS1, BBS7, NIF3L1, EEIG2, NANOGP2, AC005042.2, FAM20B,
RP11-271C24.3, EXOC8, RP11-46A10.8, SMARCC1, ANAPC10, POLR1B, LRRC40, ZFP62, ALG13, NAA50, LRBA, RP11-330C7.3, NUFIP2, RP11-225N10.3, ZBTB41, ANKRD17, AC026248.1, SESTD1, CCDC18, CEP85, TRNT1, SFMBT1, ACVR1C, MFSD8, EIF4G3,
ALS2, ELMOD2, AQR, KIF2A, TMA16, SOHLH2, INTS8, CLOCK, RP11-216N14.7, AC069063.2, AGPS, ZRANB2, RBM12, MRPS10P2, POGLUT1, USP34, ASCC3, UCHL5, NONOP2, GGNBP1, ZGRF1, B3GALNT2, ASXL2, USP46, SPATA31H1,
HDAC1P2, MIA3, FAM169A, LIG3, RP11-744O11.2, NDUFAF4P4, AC021106.1, SCAF8, RAB28, TOP2B, DDI2, TRA2B, MIER1, XPO4, RPSAP16, AC159540.14, AC097721.1, COP1, RP11-568G11.4, PRIM1, LRRC39, DHX8, RP5-864K19.6, BIRC6
